Organism: Homo sapiens
Source: Enrichr library DisGeNET
Set type: genes associated with a disease
Resource: https://www.disgenet.org

Genes (20):
- NFKBIL1 (NFKB inhibitor like 1)
- SLC7A9 (solute carrier family 7 member 9)
- DDX39B (DExD-box helicase 39B)
- MAL (mal, T cell differentiation protein (MAL blood group))
- CSF3 (colony stimulating factor 3)
- ACTC1 (actin alpha cardiac muscle 1)
- CXCL9 (C-X-C motif chemokine ligand 9)
- DDX39A (DExD-box helicase 39A)
- SLCO1B1 (solute carrier organic anion transporter family member 1B1)
- NGF (nerve growth factor)
- LTA (lymphotoxin alpha)
- CASP1 (caspase 1)
- TIRAP (TIR domain containing adaptor protein)
- IRF3 (interferon regulatory factor 3)
- ACE (angiotensin I converting enzyme)
- TRIM21 (tripartite motif containing 21)
- IL6 (interleukin 6)
- MIR208B (microRNA 208b)
- CXCL10 (C-X-C motif chemokine ligand 10)
- IL18 (interleukin 18)

Set: Chagas Cardiomyopathy
